Organism: Homo sapiens
Source: Enrichr library HuBMAP ASCTplusB augmented 2022
Set type: marker genes of a cell type
Resource: https://hubmapconsortium.github.io/ccf-asct-reporter/

Genes (103):
ABCC8, ABLIM2, ACSL6, ADGRA1, AJAP1, AMER3, ANKRD34C, ARPP21, ASIC2, ATP2B2, ATP2B3, B3GAT1, BSN, CA10, CACNA1E, CACNA1I, CADM2, CALB1, CALN1, CAMK2B, CDH22, CLVS2, CNTN2, CNTNAP4, CPLX2,
CPNE6, DDX25, DIRAS2, DLG2, DLGAP1, ERICH3, FAM135B, FNDC9, FRRS1L, GABRA1, GABRA4, GABRB2, GABRG1, GABRG2, GAD2, GPR12, GPR158, GRIN1, GRIN2A, GRM1, GRM5, HCN1, HPCAL4, HTR5A, IQSEC3,
KCNA1, KCNA2, KCNC1, KCNJ9, KCNT1, KCTD8, KRT222, LGI1, LRRTM3, MYT1L, NRXN1, OLFM3, OPCML, OTUD7A, PAK5, PGBD5, PHF24, RASGRF1, RBFOX1, RGS7BP, RIMS1, RIT2, RPH3A, SCN2A, SCN2B,
SH3GL2, SHISA6, SLC1A2, SLC4A10, SLC6A1, SLC6A7, SLC8A2, SNAP25, SNAP91, SPHKAP, ST8SIA3, STMN4, STXBP5L, SV2B, SVOP, SYN2, SYNPR, SYP, TCEAL6, TMEM132C, TNR, UNC13A, UNC13C, UNC79, VSNL1,
VSTM2B, VWC2, WSCD2

Set: Inh L1-2 SST CCNJL - Brain
